Hennekam lymphangiectasia-lymphedema syndrome 1
Homo sapiens, GenCC gene-disease validity submissions

Identifier: MONDO:0009337

Genes (1):
- CCBE1 (collagen and calcium binding EGF domains 1): strong (autosomal recessive, Genomics England PanelApp); strong (autosomal recessive, Labcorp Genetics (formerly Invitae)) PMID:19935664 PMID:21778431; definitive (autosomal recessive, G2P) PMID:19935664
